regulation of stress fiber assembly (GO:0051492)
Rattus norvegicus, miEAA, GO Annotations indirect mature

microRNAs (1):
rno-miR-124-3p
